Disease: Billuart-type X-linked syndromic intellectual developmental disorder
Species: Homo sapiens
Database: Rat Genome Database disease ontology annotations
Description: A syndromic X-linked intellectual disability characterized by moderately to severely impaired intellectual development, cerebellar hypoplasia, and seizures that has material basis in mutation in the oligophrenin-1 gene on chromosome Xq12.
Identifier: DOID:0080311
Synonyms: MRX60; MRXSBL; OPHN1-RELATED DISORDER; X-LINKED INTELLECTUAL DISABILITY-CEREBELLAR HYPOPLASIA SYNDROME; X-linked mental retardation 60; X-linked mental retardation with cerebellar hypoplasia and distinctive facial appearance
Parent terms: is a syndromic X-linked intellectual disability
Evidence codes: EXP inferred from experiment; IAGP association of genotype and phenotype

Genes annotated directly (1):
- OPHN1 (oligophrenin 1): EXP from CTD; IAGP from ClinVar; IAGP from OMIM; 11 more
